GOBP_RRNA_5_END_PROCESSING
Homo sapiens, MSigDB 2026.2.Hs, GO biological process

rRNA 5'-end processing

Exact source: GO:0000967

Members (7):
- UTP20 (UTP20 small subunit processome component)
- ABT1 (activator of basal transcription 1)
- NOP14 (NOP14 nucleolar protein)
- TBL3 (transducin beta like 3)
- NOC4L (nucleolar complex associated 4 homolog)
- FCF1 (FCF1 rRNA-processing protein)
- NOP9 (NOP9 nucleolar protein)
